# regulation of response to alcohol

Organism: Homo sapiens
Source: Harmonizome dataset GO Biological Process Annotations
Set type: biological process
Association: gene-biological process associations from curated gene annotations
Measurement: association by literature curation

Any process that modulates the frequency, rate or extent of response to alcohol. (Gene Ontology, GO_1901419)

Genes (8):
TRIM24 SNW1 KANK2 LANCL2 MED1 SIRT1 CYP27B1 SNAI2

Link: http://amigo.geneontology.org/amigo/term/GO:1901419
